# ZNF600 (zinc finger protein 600)

Organism: Homo sapiens
Source: ChEA3 tissue library, urinary
Content: genes co-expressed with the factor in samples of this tissue

Co-expressed genes (300):
ZNF28, ZNF525, ZNF468, IQANK1, ZNF808, ZNF816, ZNF321P, CTD-2331H12.8, USP3, ZNF552, ZNF440, ZNF813, ZNF761, ZNF702P, ZNF846, SPDYE5, SPDYE3, ZNF611, LIMD1, ZNF587B, ZNF701, ATOSA, IRAG2, ZDHHC20, ZNF320,
SGPL1, RP11-507K12.1, MR1, RCAN3, ZNF528, USP31, STX6, ADAT1, PSMD10P1, ZNF564, ZNF561, AC006116.20, SIDT1, TANC2, TULP4, MEAK7, ZNF586, ENTPD3, FDPSP7, EMP2, TPM3P9, GAN, IPO5P1, TAB3, ACTR3C,
ZNF836, TBX3, TAOK1, TTC6, BLCAP, AHR, ZNF737, ARAP2, ICA1, NPAS2, ITPRIPL2, ZNF799, TMC7, RHBDL2, POLR1HASP, PFN1P2, CDH1, ZNF708, LONP2, ADAM20, RP11-255H23.2, MTERF1, ATP8B1, VSIG10, ARFGEF3,
APOBEC3G, AVL9, TMEM154, CTD-2331H12.5, NIPAL2, VDAC1P8, PTK6, RP11-1023L17.1, KIF28P, ALOX12P2, CRIPTOP5, MROH1, PARP4, TRMT44, RP1-283E3.4, CTC-527H23.1, DIP2C-AS1, ZNF626, ATP2C2, ZNF442, IKZF2, SPDYE1, ZNF436, LCOR, SMG1,
MLYCD, ADAD2, TC2N, CATSPERB, ADAM10, TAF1, ZNF211, ZNF217, DENND2D, ZNF417, SACK1F, ZNF790, ZNF700, ZNF699, TIMM23B, RP11-705C15.2, ZNF765, GPATCH2L, ZNF415, RP11-252A24.2, RP11-488L18.4, ZNF41, ELK4, GTF2IP12, REL,
TP63, ZNF91, SLX4IP, GANC, GCNT4, ZNF160, GUCY2C, CDC42EP3P1, PGAM1P5, KRR1P1, RRN3P3, RABGAP1L, CYP19A1, ZNF137P, ZNF264, TMOD3, HSD17B2, NRBF2P5, RSKR, RALGAPB, POF1B, CSNK1G1, ZNF551, SPDYE6, DLEU1,
CHFR, AC002429.5, MCTP2, RP5-1049G16.4, ZNF154, LRRC37B, SDR42E1, VIPR1, ZNF562, RP11-420A21.1, TRAK1, NCOA3, MKNK1, RP1-315G1.1, SLC38A2, RP5-1021I20.4, MAVS, ZNF823, NUTM2B, ZNF880, SPDYE16, SH3TC2, CENPUP2, CYP4F12, ARHGAP32,
CCSER1, RP1-168P16.3, DHRS2, GRHL2, ST3GAL5, RP11-420K14.6, FER1L4, RP11-11M20.2, SPDYE2, ARK2N, CTB-20D2.1, AC012501.3, DDI2, SPG11, B4GALT4, DGKH, OMG, CFAP44, CARD14, LGALS8, RP11-793H13.12, OSBPL2, PEX13, MINDY2, PPARG,
SMG1P1, RP11-515E23.1, BNIP3P25, SPDYE8, ZNF630, SERINC5, ZNF107, CTD-2245F17.3, PSD4, CROT, ZNF845, ZNF486, BICDL2, BRI3BPP1, TMEM87B, FBXW8, ZNF433, RAB27B, MPZL2, LNX2, PLBD1, FOXA1, RP3-449O17.1, NPIPB4, MYCL,
CACNB2, ZNF615, ESR2, LINC01347, EHF, KRTAP5-9, BNIP3P39, TMEM184A, GS1-165B14.2, JRK, ZNF66, RP11-114M5.1, ZNF83, RNF103, RP11-453N18.1, BNIP3P8, AAK1, ZNF518A, SUGT1P3, TTPAL, RP11-829H16.5, PIK3C2B, SPDYE15, BCAS1, CD96,
TMEM260, ZNF141, SLC35A3, APOL6, ZNF252P, ZNF345, TBC1D2B, ZNF493, ARFGEF1, ZNF814, NBPF1, SLC71A3P, CTD-2666L21.2, SMURF1, TIRAP, POLR2J2, BNIP3P10, TRIM17, RP11-56B16.1, ZNF587, RNF213, INO80D, FBXL13, STXBP5, ZNF277,
MAPK13, ZNF563, LINC00431, EIF2AK3, RP11-345P4.6, RPL18P10, SLC38A1, MAST4, AP000769.1, BNIP3P42, DUOX1, PIGB, USP6NL, AC068279.3, OR5E1P, RP11-96C23.11, TMEM144, IKZF3, ACOXL, RP11-473O4.1, SPATA31G1, ZNF605, UHRF2P1, MON1B, WASH5P
